# Glycoside hydrolase, family 22, lysozyme

Organism: Homo sapiens
Source: Harmonizome dataset InterPro Predicted Protein Domain Annotations
Set type: protein domain
Association: protein-protein domain associations by sequence similarity to domain signatures
Measurement: association by computational motif search

Genes (7):
- LYZ (lysozyme)
- LYZL1 (lysozyme like 1)
- LYZL2 (lysozyme like 2)
- LYZL4 (lysozyme like 4)
- LYZL6 (lysozyme like 6)
- SPACA3 (sperm acrosome associated 3)
- SPACA5 (sperm acrosome associated 5)

Link: https://www.ebi.ac.uk/interpro/entry/IPR000974
